TG(18:1(11Z)/24:1(15Z)/20:1(11Z))
Homo sapiens, Harmonizome dataset HMDB Metabolites of Enzymes

Link: http://www.hmdb.ca/metabolites/HMDB49368
Set type: metabolite
Association: protein-metabolite associations by manual literature curation
Measurement: association by literature curation

Genes (34):
- PNPLA3 (patatin like domain 3, 1-acylglycerol-3-phosphate O-acyltransferase)
- MOGAT1 (monoacylglycerol O-acyltransferase 1)
- APOA4 (apolipoprotein A4)
- MGLL (monoglyceride lipase)
- LIPA (lipase A, lysosomal acid type)
- PNLIPRP1 (pancreatic lipase related protein 1)
- PLB1 (phospholipase B1)
- CPT1A (carnitine palmitoyltransferase 1A)
- CEL (carboxyl ester lipase)
- MOGAT3 (monoacylglycerol O-acyltransferase 3)
- CPT1B (carnitine palmitoyltransferase 1B)
- LIPG (lipase G, endothelial type)
- PNPLA4 (patatin like domain 4, phospholipase and triacylglycerol lipase)
- LIPF (lipase F, gastric type)
- APOA5 (apolipoprotein A5)
- CETP (cholesteryl ester transfer protein)
- CD36 (CD36 molecule (CD36 blood group))
- APOC3 (apolipoprotein C3)
- DGAT1 (diacylglycerol O-acyltransferase 1)
- LIPE (lipase E, hormone sensitive type)
- APOE (apolipoprotein E)
- SLC27A1 (solute carrier family 27 member 1)
- PNLIP (pancreatic lipase)
- PNLIPRP2 (pancreatic lipase related protein 2 (gene/pseudogene))
- CPT2 (carnitine palmitoyltransferase 2)
- P4HB (prolyl 4-hydroxylase subunit beta)
- MOGAT2 (monoacylglycerol O-acyltransferase 2)
- APOA1 (apolipoprotein A1)
- LIPC (lipase C, hepatic type)
- APOB (apolipoprotein B)
- DGAT2 (diacylglycerol O-acyltransferase 2)
- CES1 (carboxylesterase 1)
- LPL (lipoprotein lipase)
- MTTP (microsomal triglyceride transfer protein)
